ovary cyst
Mus musculus, Mouse Genome Informatics, Mammalian Phenotype annotations of single-gene genotypes

presence of one or more fluid-filled membranous sacs within the ovary

Identifier: MP:0002016
Synonyms: cystic ovaries; cystic ovary; ovarian cyst; ovarian cysts; ovary cysts
Parent terms: is a abnormal ovary morphology; is a abnormal cyst
Child terms with annotated genes: ovarian follicular cyst (7); hemorrhagic ovary cyst (12)

Genes whose perturbation gives this phenotype (31):
- Hoxa5 (homeobox A5): Hoxa5<tm1Rob>/Hoxa5<tm1Rob> PMID:22315454
- Gdf9 (growth differentiation factor 9): Gdf9<tm1Zuk>/Gdf9<tm1Zuk> PMID:8849725
- Cdh5 (cadherin 5): Cdh5<tm1.1Ics>/Cdh5<tm1.1Ics> PMID:24858856
- Gadd45g (growth arrest and DNA-damage-inducible 45 gamma): Gadd45g<tm1Jni>/Gadd45g<tm1Jni> PMID:23102580
- Kit (Kit proto-oncogene receptor tyrosine kinase): Kit<tm1.1Bsm>/Kit<tm1.1Bsm> PMID:10716931
- Pcsk6 (proprotein convertase subtilisin/kexin type 6): Pcsk6<tm1Rob>/Pcsk6<tm1Rob> PMID:21183657
- Kiss1 (KiSS-1 metastasis-suppressor): Kiss1<tm1Rla>/Kiss1<tm1Rla> PMID:17595229
- Spata22 (spermatogenesis associated 22): Spata22<repro42>/Spata22<repro42> PMID:28297563; Spata22<repro42>/Spata22<tm1a(KOMP)Wtsi> PMID:28297563
- Fanca (Fanconi anemia, complementation group A): Fanca<tm1Wong>/Fanca<tm1Wong> PMID:12913077
- Cav1 (caveolin 1, caveolae protein): Cav1<tm1.1Aia>/Cav1<tm1.1Aia> PMID:21467199
- Gja1 (gap junction protein, alpha 1): Gja1<tm7(Gja2)Kwi>/Gja1<tm7(Gja2)Kwi> PMID:17408477
- us (urogenital syndrome): us/us PMID:7906966
- Fshr (follicle stimulating hormone receptor): Fshr<tm1Saco>/Fshr<+> PMID:11459817; Fshr<tm1Saco>/Fshr<tm1Saco> PMID:11459817; Fshr<tm1Saco>/Fshr<+> PMID:12193578
- Msh5 (mutS homolog 5): Msh5<tm1Rak>/Msh5<tm1Rak> PMID:9916805
- Ranbp9 (RAN binding protein 9): Ranbp9<Gt(RHA056)Byg>/Ranbp9<Gt(RHA056)Byg> PMID:21561988
- Fmr1 (fragile X messenger ribonucleoprotein 1): Fmr1<tm1Usdn>/Fmr1<tm1Usdn> PMID:22470123
- Helq (helicase, POLQ-like): Helq<Gt(RRF112)Byg>/Helq<+> PMID:24005329; Helq<Gt(RRF112)Byg>/Helq<Gt(RRF112)Byg> PMID:24005329
- Bmp15 (bone morphogenetic protein 15): Bmp15<tm1Zuk>/Bmp15<tm1Zuk> PMID:11376106
- Ybx2 (Y box protein 2): Ybx2<tm1Nbh>/Ybx2<tm1Nbh> PMID:15824319
- Akt2 (Akt serine/threonine kinase 2): Akt2<tm1Hem>/Akt2<tm1Hem> PMID:22275470
- Pdcd4 (programmed cell death 4): Pdcd4<tm1Yhcn>/Pdcd4<tm1Yhcn> PMID:17114484
- Brip1 (BRCA1 interacting protein C-terminal helicase 1): Brip1<Gt(RRI409)Byg>/Brip1<Gt(RRI409)Byg> PMID:26637282
- Ntmt1 (N-terminal Xaa-Pro-Lys N-methyltransferase 1): Ntmt1<tm1(NCOM)Mfgc>/Ntmt1<tm1(NCOM)Mfgc> PMID:25843235
- Rspo2 (R-spondin 2): Rspo2<ftls>/Rspo2<+> PMID:12782276
- Zc3hc1 (zinc finger, C3HC type 1): Zc3hc1<tm1.2Jduy>/Zc3hc1<tm1.2Jduy> PMID:22696294
- Tom1l2 (target of myb1-like 2 (chicken)): Tom1l2<Gt(XG909)Byg>/Tom1l2<+> PMID:18343975
- Lhb (luteinizing hormone beta): Lhb<tm1Kmr>/Lhb<tm1Kmr> PMID:15569941
- Nobox (NOBOX oogenesis homeobox): Nobox<tm1Rajk>/Nobox<tm1Rajk> PMID:15326356
- Trim37 (tripartite motif-containing 37): Trim37<Gt(RRO307)Byg>/Trim37<Gt(RRO307)Byg> PMID:27044324
- Mos (Mos proto-oncogene, serine/threonine kinase): Mos<tm1Ev>/Mos<tm1Ev> PMID:8015609
- Foxc1 (forkhead box C1): Foxc1<tm1Blh>/Foxc1<tm1Blh> PMID:16412416

Further genes annotated to more specific terms (12):
- Adrm1 (adhesion regulating molecule 1 26S proteasome ubiquitin receptor)
- Cyp19a1 (cytochrome P450, family 19, subfamily a, polypeptide 1)
- Esr1 (estrogen receptor 1 (alpha))
- Fancl (Fanconi anemia, complementation group L)
- Hsf2 (heat shock factor 2)
- Nr1h3 (nuclear receptor subfamily 1, group H, member 3)
- repro46
- Six6 (sine oculis-related homeobox 6)
- Taf4b (TATA-box binding protein associated factor 4b)
- Tbpl2 (TATA box binding protein like 2)
- Tiparp (TCDD-inducible poly(ADP-ribose) polymerase)
- Wdr11 (WD repeat domain 11)
